# Neurotoxicity Syndromes

Organism: Homo sapiens
Source: Comparative Toxicogenomics Database

Marker or mechanism genes (23):
- MTOR (mechanistic target of rapamycin kinase): PMID 16955484
- CASP3 (caspase 3): PMID 21972528
- PRKCD (protein kinase C delta): PMID 22512859
- EGLN1 (egl-9 family hypoxia inducible factor 1): PMID 29471019
- ADD3 (adducin 3): PMID 19784758
- SRSF5 (serine and arginine rich splicing factor 5): PMID 19784758
- GABRR2 (gamma-aminobutyric acid type A receptor subunit rho2): PMID 19784758
- ST8SIA1 (ST8 alpha-N-acetyl-neuraminide alpha-2,8-sialyltransferase 1): PMID 19784758
- RNASE6 (ribonuclease A family member 6): PMID 19784758
- BCL2L1 (BCL2 like 1): PMID 19784758
- PLAT (plasminogen activator, tissue type): PMID 19442825
- CD3D (CD3 delta subunit of T-cell receptor complex): PMID 19784758
- ALOX5AP (arachidonate 5-lipoxygenase activating protein): PMID 19784758
- LAT (linker for activation of T cells): PMID 19784758
- PTGES3 (prostaglandin E synthase 3): PMID 29471019
- ABCB1 (ATP binding cassette subfamily B member 1): PMID 12352921
- TGM1 (transglutaminase 1): PMID 19784758
- ADRA1B (adrenoceptor alpha 1B): PMID 19125850
- TIMP3 (TIMP metallopeptidase inhibitor 3): PMID 19784758
- NLRP3 (NLR family pyrin domain containing 3): PMID 32014472
- P2RX1 (purinergic receptor P2X 1): PMID 19784758
- CCK (cholecystokinin): PMID 19784758
- CRISPLD2 (cysteine rich secretory protein LCCL domain containing 2): PMID 19784758

Therapeutic target genes (9):
- ADCYAP1 (adenylate cyclase activating polypeptide 1): PMID 29604313
- BCHE (butyrylcholinesterase): PMID 21620937
- CYP3A5 (cytochrome P450 family 3 subfamily A member 5): PMID 21225912
- FOS (Fos proto-oncogene, AP-1 transcription factor subunit): PMID 19220411
- FTH1 (ferritin heavy chain 1): PMID 39954839
- NFE2L2 (NFE2 like bZIP transcription factor 2): PMID 20211941
- NQO1 (NAD(P)H quinone dehydrogenase 1): PMID 20849151
- PON1 (paraoxonase 1): PMID 21329748
- SNHG12 (small nucleolar RNA host gene 12): PMID 35410500

Identifier: MESH:D020258
